Olfactory receptors, family 1 (OR1)
Homo sapiens, HGNC gene groups

Identifier: HGNC group 147
Parent terms: subgroup of Olfactory receptors (OR)

Members (41):
OR1A1 OR1A2 OR1AA1P OR1AB1P OR1AC1P OR1B1 OR1C1 OR1D2 OR1D3P OR1D4 OR1D5 OR1E1 OR1E2 OR1E3 OR1F1 OR1F12P OR1F2P OR1G1 OR1H1P OR1I1 OR1J1 OR1J2 OR1J4 OR1K1 OR1L1
OR1L3 OR1L4 OR1L6 OR1L8 OR1M1 OR1M4P OR1N1 OR1N2 OR1P1 OR1Q1 OR1Q1BP OR1R1 OR1S1 OR1S2 OR1X1P OR1X5P
